apical part of cell
Canis lupus familiaris, Gene Ontology annotations

The region of a polarized cell that forms a tip or is distal to a base. For example, in a polarized epithelial cell, the apical region has an exposed surface and lies opposite to the basal lamina that separates the epithelium from other tissue.

Identifier: GO:0045177
Synonyms: apical region of cell
Parent terms: is a cellular anatomical structure
Child terms with annotated genes: brush border (57); apical plasma membrane (304); apical cytoplasm (1)
Aspect: cellular component
Evidence codes: IBA biological aspect of ancestor; IDA direct assay; IEA electronic annotation; ISS sequence or structural similarity

Genes annotated directly (5):
- C5AR1 (complement C5a receptor 1): located in, IEA; ISS
- RDX (radixin): is active in, IBA
- PATJ (PATJ crumbs cell polarity complex component): located in, IEA | is active in, IBA
- AQP1 (aquaporin 1): located in, ISS; IEA
- DYNC2LI1 (dynein cytoplasmic 2 light intermediate chain 1): located in, IDA PMID:12802074; IEA

Genes annotated directly: located in, IEA (43):
SLC11A2 CLIC4 C5AR2 REN MGAM SIPA1L3 SLC1A1 BYSL HOMER1 SI PDZK1 FZD3 MGAM2 NHERF1 ATP6V0A4 LGMN CUBN PARD6B ARHGEF18 SLC4A9 ABCB11 CTNNB1 CA2 ENPEP CHL1
ACVR1 A0A8I3RYX2 CD36 DVL2 FZD6 PRKCI AQP8 FAP VASH1 NEDD1 CRB3 TUBG1 JAG1 NHERF4 KNCN PCM1 ABCG5 PLAT

Genes annotated directly: is active in, IBA | located in, IEA (6):
- EZR (ezrin)
- MPDZ (multiple PDZ domain crumbs cell polarity complex component)
- EPB41L4B (erythrocyte membrane protein band 4.1 like 4B)
- CDH2 (cadherin 2)
- NF2 (NF2, moesin-ezrin-radixin like (MERLIN) tumor suppressor)
- SVBP (small vasohibin binding protein)

Genes annotated directly: is active in, IEA (5):
- CRB1 (crumbs cell polarity complex component 1)
- CRB2 (crumbs cell polarity complex component 2)
- IRF6 (interferon regulatory factor 6)
- KCNQ1 (potassium voltage-gated channel subfamily Q member 1)
- PALS1 (protein associated with LIN7 1, MAGUK p55 family member)

Further genes annotated to more specific terms (295):
SHROOM3, VIL1, ACTN3, CTSV, SLC7A8, SLC4A2, ADCY8, SLC12A3, SLCO2B1, PARD3B, ERBB3, RHCG, TLR9, SLC24A4, IL10RA, KIAA1614, CDHR5, MYH14, OSMR, SLC2A2, SLC12A7, DUOX1, SHROOM4, DSTYK, KCNMA1,
SLC4A7, MYO1B, A0A8I3PYI8, PODXL, ABCC5, MYO1E, MARVELD3, TMEM235, FXYD1, IQGAP1, SLC5A11, UPK1B, NOTCH1, DIAPH1, ATP6V1A, RIPOR2, UPK2, AMN, CAPZA2, PDZK1IP1, SLC5A8, IL6R, SLC39A14, SLC75A1, HAX1,
GABRP, FRMD6, SLC6A19, C1QTNF5, P2RX2, LCTL, TRPV5, STK39, GP2, ABCC4, SLC17A3, SLC15A1, SLC7A9, MARVELD2, NEDD4L, DPP4, LOC475605, S100G, CPO, PTPRQ, ADGRG2, OTOA, ANXA1, GPR143, SLC5A2,
ANXA13, SLC15A2, A0A8I3S379, TMEM114, SLC26A7, SLC2A9, AQP6, OTOG, PROM1, CMTM8, ATP4B, PLS1, MYO7B, PLEC, ABCB5, ATP4A, AQP10, DCXR, SLC20A2, PLPP1, CTSL3, SLC5A3, TRPM6, HPN, OCEL1,
DLG1, SLC2A13, SLC30A6, VLDLR, MALL, SHROOM1, SLC7A1, SLC9A2, SLC5A6, SLC39A8, SLC6A8, ATP1B1, SLC9B2, FLII, RAB27A, SLC2A1, IGSF5, SLC22A13, SLC31A1, LOC489748, SLC22A11, SLC6A6, SLC34A3, CFTR, C2CD2L,
SLC9A1, SLC9A8, RAPGEF6, SLC46A1, DLL1, SLC26A2, ZMYND10, SLC16A2, GNA12, SCART1, RALGDS, SLC7A5, CTSK, SPEF1, LOC482987, DNAAF11, ATP1B3, PFKM, A0A8I3RZB1, SCNN1A, MIP, NOD1, CIB1, HIP1R, ADRB2,
KCNE2, RAB17, DPEP1, ABCG8, FN1, LOC119866851, LCT, SLC47A1, FRMD1, CDHR2, CLDN1, PROM2, SLC22A1, NAALADL1, LOC609612, SLC29A2, NHERF2, PRKCZ, ATP6V1B2, SLC12A5, PLD2, MAL2, ATP6V1G2, SLC19A1, ABCG2,
SLC16A8, SLC5A10, ATP1B2, PRKG2, DUOXA2, CELSR3, SLC9A4, SLC9A3, SLC26A4, STXBP2, PARD3, ECRG4, CLDND1, PLD1, GJA1, ABCC11, LRRC15, ATP8B1, LOC489640, ATP6V0D2, LRP4, PARD6G, DRD5, SLC13A2, A0A8I3RRG9,
PTEN, A0A8I3PVI5, MAL, CD44, SLC12A8, MYO1D, MUC1, SCNN1B, SLC22A3, SLC26A9, ABCC2, ASIC5, MYO7A, SLC12A2, DPEP2, TMEM174, THY1, CBLIF, SLC3A2, GNA13, SLC6A18, ACE2, SLC34A1, SLC6A20, PTPRO,
LDLR, A0A8I3P3R2, SLC39A10, SLC67A1, CORO2A, ABCC1, SOAT2, SLC12A9, CD34, ENPP3, RAPGEF2, A0A8I3S3H5, SCNN1G, SLC39A4, LRP8, SLC12A1, PLLP, CYBRD1, SLC4A8, SLC22A5, F2RL2, UMOD, SLC10A2, SLC29A4, BST2,
SLC26A11, STK26, SLC17A5, PDPN, PDGFRB, SLC5A12, SLC44A4, USH1C, CDC50A, SLC22A2, OCLN, SLC34A2, MYO1A, LIMA1, SLC3A1, CHRNA7, PLB1, SLC29A1, SLC39A3, DUOXA1, CLDN25, AMOTL2, PKHD1, AQP2, DUOX2,
LOC100686848, MYH9, PTPRH, PARD6A, ABCB1, ATP2B2, SLC16A3, SLC17A1, CTSB, SLC28A3, SLC29A3, LRP2, ABCB4, STXBP3, SLC4A11, SLC17A4, PLET1, SLC38A3, TCIRG1, SLC23A1
